guanyl nucleotide binding
Candida tropicalis MYA-3404, Gene Ontology annotations

Binding to a guanyl nucleotide, consisting of guanosine esterified with (ortho)phosphate.

Identifier: GO:0019001
Parent terms: is a purine nucleotide binding
Child terms with annotated genes: guanyl ribonucleotide binding (79)
Aspect: molecular function
Evidence codes: IEA electronic annotation

Genes annotated directly (2):
- CAG1 (guanine nucleotide-binding protein subunit alpha): enables, IEA
- GPA2 (guanine nucleotide-binding protein subunit alpha): enables, IEA

Further genes annotated to more specific terms (77):
ADE12, ARF1, ARF2, ARF3, ARL1, ARL3, CDC10, CDC11, CDC12, CDC3, CDC42, CRL1, CTRG_00283, CTRG_00616, CTRG_00782, CTRG_01147, CTRG_01489, CTRG_02726, CTRG_02919, CTRG_03378, CTRG_03489, CTRG_03582, CTRG_03735, CTRG_04047, CTRG_04369,
CTRG_04392, CTRG_04632, CTRG_04976, CTRG_05599, CTRG_06086, DNM1, DRG1, EFT2, FUN12, FZO1, GCD11, GSP1, GTR1, IFM1, MEF2, MTG1, MTG2, NOG1, RAC1, RAS1, RAS2, RHB1, RHO1, RHO2, RHO3,
RIA1, RSR1, SAR1, SEC4, SEP7, SNU114, SPR28, SPR3, SRP101, SRP54, SUP35, TEF1, TEF2, TEM1, TUB1, TUB2, TUB4, TUF1, VPS1, VPS21, YBN5, YPT1, YPT31, YPT52, YPT53,
YPT7, YPT72
